Organism: Sus scrofa
Source: Gene Ontology annotations
Aspect: molecular function
Evidence codes: IEA electronic annotation

Genes annotated directly (1):
- CTPS1 (CTP synthase 1): enables, IEA

GO term: histone H1N76/N77 asparagine deamidase activity
Catalysis of the reaction: histone H1 L-asparagine [positions 76 and 77] + H2O = histone H1 L-aspartate [positions 76 and 77] + NH4+.
Identifier: GO:0160264
Parent terms: is a histone H1 asparagine deamidase activity
